Organism: Danio rerio
Source: FishEnrichr library GO Biological Process 2018
Set type: genes annotated to a Gene Ontology biological process

Genes (51):
bud31, coil, cwc15, dbr1, ddx46, dhx38, dhx8, lsm3, lsm4, lsm5, lsm6, lsm8, mettl14, nono, plrg1, prmt7, prpf31, rbm15, rbm17, rbm19, rbm22, rnpc3, si:dkeyp-69c1, smn1, snrnp200,
snrnp35, snrpa, snrpa1, snrpb, snrpb2, snrpd3l, snrpe, snrpf, snrpg, snu13a, snu13b, srpk1a, srpk1b, srpk2, srpk3, srsf10a, srsf10b, srsf1a, srsf1b, srsf4, srsf7a, srsf7b, srsf9, ubl5, zgc:77262,
zrsr2

Gene set: mRNA splicing, via spliceosome (GO:0000398)
